PFOCR Pathways 2023
Organism: Homo sapiens
Source: Enrichr
Each entry lists genes read from a pathway figure of a published paper.

WNT6, BMP2, WNT5A, WNT7A, WNT4 (PMC5715847 F4)
BTC, ERBB3, NRG1, AREG, EGFR, EREG (PMC5715866 F6)
EGF, FOXC2, CDH2, CDH1, HGF (PMC5716985 F1)
INPP4B, PTEN, TSC2, TSC1, MTOR (PMC6014315 F1)
LATS2, YAP1, LATS1, GSK3B, APC, TBX5, BTRC, VGLL4 (PMC5720977 F1)
CYP27A1, FGF15, MMP2, BAD, FGF19, BAX, TIMP2, ICAM1 (PMC5721403 F1)
IRS1, RHEB, IRS2, TSC2, GRB10, DEPTOR, MTOR (PMC4935144 F1)
CD19, EBF1, PAX5, PREB, JAK1, IL7R, JAK2 (PMC3200079 F3)
FECH, ALAD, UROD, UROS, CPOX (PMC5723588 F2)
TRAF6, CTSK, GNA13, NFATC1, C3 (PMC5253683 F8)
MLST8, ULK1, RICTOR, DEPTOR, MTOR (PMC5726441 F2)
RHEB, TSC2, TSC1, RICTOR, MTOR (PMC5726441 F4)
PTEN, TSC2, TSC1, MTOR, EGFR (PMC5726598 F8)
NCOR1, HDAC3, NCOR2, HDAC1, HDAC2, SQSTM1, MTDH, AATF (PMC5726781 F4)
NRAS, MELK, E2F1, NF1, BRAF, SQSTM1 (PMC5726781 F7)
BMP4, BMPR2, SMAD5, SMAD4, SMAD1, SMAD7, SMAD6 (PMC4884839 F1)
RXRA, CYP26A1, CYP26B1, RXRB, CYP26C1, RARB, RARA (PMC2235195 F1)
BCL9, APC, TNKS, LRP6, LRP5 (PMC5727303 F2)
GSK3B, APC, RAC1, ROR2, DAAM1, ROR1 (PMC5727308 F1)
APC, LRP6, LRP5, PCK1, PAF1 (PMC5727313 F1)
APC, WNT3A, WNT5A, CAV1, LRP6, ROR2, TCF4, DKK1 (PMC5727324 F1)
WNT11, RYK, WNT3A, WNT5A, LRP6, ROR2, WNT1, DKK1 (PMC5727324 F2)
ZDHHC2, DKK1, DKK2, DKK3, DKK4, CKAP4 (PMC5727324 F6)
RYK, APC, LRP6, LRP5, DKK1, CKAP4 (PMC5727329 F2)
RALBP1, RALA, RAC1, PDK1, PLD1, CDC42 (PMC5727330 F2)
G6PD, G6PDX, RPE, CRPPA, KLHL27, RLIM (PMC5727528 F3)
BMP4, JAG1, PAK1, NANOG, DKK1 (PMC5727596 F2)
EED, APC, CDH1, MMP9, TLR3 (PMC5729411 F7)
GSK3B, APC, CAT, GSKIP, RBPJ (PMC4344387 F1)
LATS2, LATS1, TF, TAFAZZIN, TRF, MST1 (PMC5729527 F1)
LATS2, RASSF1, LATS1, TAFAZZIN, MST1, MMUT, SIRT1, MDM2 (PMC5729527 F2)
APAF1, XIAP, BAX, FADD, BID (PMC5729535 F1)
RET, SRC, GAS1, GAB1, MET, FYN, GRB2, SHE (PMC5730419 F2)
TPH1, IDH2, MTOR, FOXO3, GATA1, JAK2 (PMC7922079 F4)
RPS15, TCOF1, RPS6, RPL13A, RPS2, RPS10, RPS20, RPS3 (PMC5731828 F1)
SREBF2, RELA, ABCA1, BAX, RELB (PMC5731853 F7)
RNF43, ZNRF3, APC, LRP6, LRP5, LGR6, LGR5, LGR4 (PMC6685136 F2)
BRD4, ABCA1, FOXG1, SOX9, LDLR (PMC5732032 F4)
TBK1, IRF3, CGAS, ATF6, RNF5 (PMC5732537 F8)
MYD88, NLRP3, TIRAP, IRAK4, TLR4 (PMC5733023 F9)
